Organism: Gallus gallus
Source: Gene Ontology annotations
Aspect: biological process
Evidence codes: IEA electronic annotation

Genes annotated directly (1):
- NPR2 (natriuretic peptide receptor 2): involved in, IEA

Further genes annotated to more specific terms (3):
ATP8B1, IGF1, NRP2

GO term: vestibulocochlear nerve development
The process whose specific outcome is the progression of the vestibulocochlear nerve over time, from its formation to the mature structure. This sensory nerve innervates the membranous labyrinth of the inner ear. The vestibular branch innervates the vestibular apparatus that senses head position changes relative to gravity. The auditory branch innervates the cochlear duct, which is connected to the three bony ossicles which transduce sound waves into fluid movement in the cochlea.
Identifier: GO:0021562
Synonyms: acoustic nerve development; CN VIII development; cranial nerve 8 development; cranial nerve VIII development
Parent terms: is a cranial nerve development
Child terms with annotated genes: vestibulocochlear nerve maturation (1); vestibulocochlear nerve morphogenesis (3)
